THRIL (TNF and HNRNPL related immunoregulatory long non-coding RNA)
Homo sapiens, LncTarD

Positively regulated targets (4):
- ATG4D (autophagy related 4D cysteine peptidase): Diabetic retinopathy, ceRNA(miR-125b-5p), cell migration(+);cell proliferation(+); PMID 34718852
- CCL2 (C-C motif chemokine ligand 2): Systemic lupus erythematosus, ceRNA(miR-34a), cell injury(+); PMID 30414207
- ROCK2 (Rho associated coiled-coil containing protein kinase 2): Lung injury, ceRNA(miR-424), inflammatory response(-);apoptosis process(+); PMID 32818819
- TNF (tumor necrosis factor): Kawasaki disease, transcriptional regulation, immune response(+); Sepsis, ceRNA(miR-19a), apoptosis process(+); PMID 24371310, 32944003

Negatively regulated targets (6):
- MMP13 (matrix metallopeptidase 13): Rheumatoid arthritis, cell proliferation(+);cell migration(+);cell invasion(+); PMID 34733920
- GTSE1 (G2 and S-phase expressed 1): Rheumatoid arthritis, cell proliferation(+);cell migration(+);cell invasion(+); PMID 34733920
- CDK1 (cyclin dependent kinase 1): Rheumatoid arthritis, cell proliferation(+);cell migration(+);cell invasion(+); PMID 34733920
- miR-125b: Osteoarthritis, sponge, JAK1/STAT3 signaling pathway(+);NF-kB signaling pathway(+); PMID 30521964
- MMP3 (matrix metallopeptidase 3): Rheumatoid arthritis, cell proliferation(+);cell migration(+);cell invasion(+); PMID 34733920
- MMP1 (matrix metallopeptidase 1): Rheumatoid arthritis, cell proliferation(+);cell migration(+);cell invasion(+); PMID 34733920
